intestinal schistosomiasis
Homo sapiens, Alliance of Genome Resources disease annotations

A schistosomiasis that involves parasitic infection of the intestine caused by Schistosoma mansoni, Schistosoma intercalatum or Schistosomiasis japonicum. The symptoms include fever, cough, abdominal pain, diarrhea, hepatosplenomegaly, colonic polyposis with bloody diarrhea and eosinophilia.

Identifier: DOID:0050597
Synonyms: intestinal schistosomiases
Parent terms: is a schistosomiasis; is a intestinal disease
Evidence codes: IAGP association of genotype and phenotype; IEA electronic annotation; IEP expression pattern

Associated genes (7):
- IHH (Indian hedgehog signaling molecule): marker, IEP PMID:23121638
- IL33 (interleukin 33): marker, IEP PMID:22590860
- CD86 (CD86 molecule): marker, IEP PMID:17308795
- PDCD1 (programmed cell death 1): marker, IEP PMID:27792733
- MIR223 (microRNA 223): marker, IEP PMID:24330517
- HLA-DQA1 (major histocompatibility complex, class II, DQ alpha 1): implicated, IAGP PMID:16042197
- IL13 (interleukin 13): implicated via orthology, IEA based on Il13 (Rno)
